contractures involving the joints of the feet
Homo sapiens, Harmonizome dataset HPO Gene-Disease Associations

Link: http://compbio.charite.de/hpoweb/showterm?id=HP:0008366
Set type: phenotype
Association: gene-phenotype associations by mapping disease genes to disease phenotypes
Measurement: association by data aggregation

Genes (42):
FGFR3, FBN1, PIEZO2, ABHD12, SKI, AMER1, PHYH, EMD, KIAA0319L, NOD2, CHRNG, BCOR, HLA-DRB1, PHF6, MYOT, HSPG2, COL6A2, LMNA, CCN2, LIFR, FLNA, PEX7, CCR6, BICD2, HRAS,
NSUN2, GLI3, CAV1, FKRP, SCARF2, LARGE1, IRF5, GJB1, TBX2, MYBPC1, MMP2, MYH3, SALL1, PSMB8, ERCC1, TBX4, ALS2
